# cranial blood vessel

Organism: Danio rerio
Source: ZFIN single-gene phenotypes, by affected structure or process
Aspect: zebrafish anatomy

Blood vessel part of cranial vasculature.

Genes whose perturbation gives this phenotype (15):
- acvrl1 (activin A receptor like type 1): (dilated) WT + MO1-acvrl1 + MO2-acvrl1 ZDB-PUB-020820-13; (dilated) acvrl1<y6/y6> (AB) ZDB-PUB-020820-13; (artery morphogenesis process quality) acvrl1<y6/y6>; la116Tg ZDB-PUB-150515-10
- ada2b (adenosine deaminase 2b): (hemorrhagic) sd2Tg; y1Tg + MO2-ada2b ZDB-PUB-140626-11; (hemorrhagic) sd2Tg; y1Tg + MO1-ada2b ZDB-PUB-140626-11
- bach2a (BACH transcriptional regulator 2a): (lacks all parts of type primordial hindbrain channel) y1Tg + MO1-bach2a ZDB-PUB-200307-2
- ccm2 (CCM2 scaffold protein): (dilated) sd2Tg; y1Tg + CRISPR1-ccm2 + CRISPR2-ccm2 + CRISPR3-ccm2 + CRISPR4-ccm2 ZDB-PUB-210521-4
- cep55l (centrosomal protein 55 like): (disorganized) cep55l<uy25>; y1Tg ZDB-PUB-190801-24; (spatial pattern) cep55l<uy25>; y1Tg ZDB-PUB-190801-24
- hars (histidyl-tRNA synthetase): (endothelial cell spatial pattern) hars<cq34/cq34>; s843Tg ZDB-PUB-180511-5; (increased branchiness) hars<cq34/cq34>; s843Tg ZDB-PUB-180511-5
- itga4 (integrin subunit alpha 4): (hemorrhagic) itga4<ko108/ko108>; ko111Tg ZDB-PUB-191005-5
- kmt2d (lysine methyltransferase 2D): (lumen decreased diameter) kmt2d<zy59/zy59>; la116Tg ZDB-PUB-190904-3
- mtmr8 (myotubularin related protein 8): (morphology) AB + MO1-mtmr8 ZDB-PUB-100910-31
- notch3 (notch receptor 3): (pericyte decreased amount) notch3<fh332/fh332>; y1Tg ZDB-PUB-140127-7; (decreased branchiness) notch3<fh332/fh332> ZDB-PUB-140127-7
- piezo1 (piezo type mechanosensitive ion channel component 1 (Er blood group)): (increased branchiness) piezo1<ion89d>; s843Tg ZDB-PUB-200823-8; (bent) piezo1<ion89d>; s843Tg ZDB-PUB-200823-8
- rnf213a (ring finger protein 213a): (increased branchiness) y1Tg + MO3-rnf213a + MO4-rnf213a ZDB-PUB-110803-33; (increased branchiness) y1Tg + MO1-rnf213a + MO2-rnf213a ZDB-PUB-110803-33
- ubiad1 (UbiA prenyltransferase domain containing 1): (degenerate) s896Tg; y7Tg + MO1-ubiad1 ZDB-PUB-130410-15; (decreased amount) s843Tg + MO1-ubiad1 ZDB-PUB-130410-15; (decreased amount) ubiad1<s587a/s587a>; s843Tg ZDB-PUB-130410-15
- vegfc (vascular endothelial growth factor c): (lacks all parts of type primordial hindbrain channel) y1Tg + MO2-vegfc ZDB-PUB-200307-2
- vhl (von Hippel-Lindau tumor suppressor): (increased amount) vhl<hu2081/+>; vhl<hu2117/+>; s843Tg ZDB-PUB-100330-19

Further genes annotated to more specific terms (82):
abcc9, adgra2, aggf1, akr1a1a, aldh3a1, amot, apoeb, arhgef7b, birc5a, bmp10, cd2ap, cfi, cldn3c, cldn5a, col22a1, cxcl12b, cxcr4a, cygb1, dlg4b, dll4, dre-mir-221, dzip1, elmo1, elmo2, elmo3,
f2r, f3a, fkrp, fktn, flt4, foxc1a, fzd4, grik5, hhex, hps1, hps5, hs6st2, insra, insrb, kcnj8, krit1, lemd3, lmo2, lnc.tie1, mab21l2, magi3b, mfap2, mgf, mt2, ndp,
npnta, nrp1b, padi2, pax2a, pdgfrb, pdx1, pitpnm3, pitx2, pld1a, plekhg5a, plekhg5b, plxnd1, rcbtb1, reck, rspo1, sars1, sema3fa, slc16a2, stk25b, sulf1, sulf2a, sulf2b, tln1, tnnt2a, unc45a,
vegfaa, vegfba, vps28, wnt5b, yap1, znf408, znf703

Identifier: ZFA:0005297
Parent terms: is a blood vessel; part of cranial vasculature
Child terms with annotated genes: primordial hindbrain channel (21); anterior cerebral vein (3); basal communicating artery (10); basilar artery (9); mid cerebral vein (7); primordial midbrain channel (9); primary head sinus (1); dorsal ciliary vein (1); ocular blood vessel (53)
